# ERK1/2

Organism: Homo sapiens
Source: miEAA, TransmiR Transcription factors precursor

microRNAs (1):
hsa-mir-494
